Relations of Homo sapiens DCLRE1B in curated interaction databases, through Pathway Commons

DCLRE1B interacts with ADRM1 (HPRD) [PMID 16990800]; APOE (IntAct) [PMID 32814053]; ATXN3 (IntAct) [PMID 32814053]; BRCA1 (IntAct/BioGRID) [PMID 29656893]; COMT (IntAct) [PMID 32814053]; DHRS9 (HPRD) [PMID 16990800]; DNM2 (IntAct) [PMID 32814053]; ELAVL4 (IntAct) [PMID 32814053]; ELOC (HPRD) [PMID 16990800]; FAM199X (IntAct/BioGRID) [PMID 24981860]; FANCD2 (BioGRID) [PMID 18469862]; FNBP1L (IntAct/BioGRID) [PMID 26496610]; FSBP (IntAct/BioGRID) [PMID 24981860]; GINS2 (BioGRID) [PMID 23189151]; H4C1 (BioGRID) [PMID 30804502]; H4C11 (BioGRID) [PMID 30804502]; H4C12 (BioGRID) [PMID 30804502]; H4C13 (BioGRID) [PMID 30804502]; H4C14 (BioGRID) [PMID 30804502]; H4C15 (BioGRID) [PMID 30804502]; H4C16 (BioGRID) [PMID 30804502]; H4C2 (BioGRID) [PMID 30804502]; H4C3 (BioGRID) [PMID 30804502]; H4C4 (BioGRID) [PMID 30804502]; H4C5 (BioGRID) [PMID 30804502].
DCLRE1B interacts with H4C6 (BioGRID) [PMID 30804502]; H4C8 (BioGRID) [PMID 30804502]; H4C9 (BioGRID) [PMID 30804502]; HNF4A (BIND) [PMID 14988562]; HSPA1A (BioGRID) [PMID 19411856]; HSPA1B (BioGRID) [PMID 19411856]; HSPA4 (BioGRID) [PMID 19411856]; HSPA7 (BioGRID) [PMID 19411856]; HSPA8 (BioGRID) [PMID 19411856]; HSPD1 (IntAct/BioGRID) [PMID 19411856, 26496610]; HTT (IntAct) [PMID 32814053]; KANSL2 (IntAct/BioGRID) [PMID 26496610]; MRE11 (BioGRID) [PMID 18469862]; MSH6 (HPRD) [PMID 16990800]; MUS81 (BioGRID) [PMID 23189151]; NAP1L1 (HPRD) [PMID 16990800]; NDRG1 (IntAct) [PMID 32814053]; NOXA1 (IntAct/BioGRID) [PMID 32296183]; PELO (HPRD) [PMID 16990800]; POT1 (IntAct/BioGRID) [PMID 26496610]; PRKDC (IntAct/BioGRID) [PMID 26496610]; PSEN1 (IntAct) [PMID 32814053]; PSMA2 (HPRD) [PMID 16990800]; PSMA3 (HPRD) [PMID 16990800]; PSMA5 (HPRD) [PMID 16990800].
DCLRE1B interacts with PSMA6 (HPRD) [PMID 16990800]; PSMA7 (HPRD) [PMID 16990800]; PSMB1 (HPRD) [PMID 16990800]; PSMB7 (HPRD) [PMID 16990800]; PSMC1 (HPRD) [PMID 16990800]; PSMC2 (HPRD) [PMID 16990800]; PSMC3 (HPRD) [PMID 16990800]; PSMC4 (HPRD) [PMID 16990800]; PSMC5 (HPRD) [PMID 16990800]; PSMC6 (HPRD) [PMID 16990800]; PSMD11 (HPRD) [PMID 16990800]; PSMD12 (HPRD) [PMID 16990800]; PSMD13 (HPRD) [PMID 16990800]; PSMD2 (HPRD) [PMID 16990800]; PSMD4 (IntAct/HPRD) [PMID 16990800]; PSMD6 (HPRD) [PMID 16990800]; RAD23A (HPRD) [PMID 16990800]; RAD23B (HPRD) [PMID 16990800]; RAD50 (BioGRID) [PMID 18469862]; RCL1 (HPRD) [PMID 16990800]; RNF4 (BioGRID) [PMID 29180619]; RPS27L (IntAct/BioGRID) [PMID 24981860]; S100B (BioGRID) [PMID 33961781]; SERF2 (HPRD) [PMID 16990800]; SIRT1 (IntAct/BioGRID) [PMID 24981860].
DCLRE1B interacts with SLC39A10 (IntAct/BioGRID) [PMID 26496610]; SLX4 (BioGRID) [PMID 22907656]; SPAG5 (BioGRID) [PMID 19197158]; SPRED1 (IntAct) [PMID 32814053]; TDP1 (IntAct) [PMID 32814053]; TERF1 (IntAct/BioGRID) [PMID 16730175, 26496610]; TERF2 (IntAct/DIP/BioGRID) [PMID 16606622, 16730175, 16730176, 19411856, 20479256, 21217703 and 3 more]; TERF2IP (IntAct/BioGRID) [PMID 16730176, 19411856, 24981860, 26496610, 33961781]; TFR2 (BioGRID) [PMID 18202258]; TINF2 (IntAct/BioGRID) [PMID 26496610]; TRIM54 (BioGRID) [PMID 31391242]; TUBB2A (BioGRID) [PMID 19411856]; WFS1 (IntAct) [PMID 32814053]; ZGPAT (IntAct/BioGRID) [PMID 24981860].